GOBP_REGULATION_OF_OXIDOREDUCTASE_ACTIVITY
Homo sapiens, MSigDB 2026.2.Hs, GO biological process

regulation of oxidoreductase activity

Exact source: GO:0051341

Members (14):
ESR1, GCH1, GLA, IL1B, INS, LEP, MT3, NOSIP, OXA1L, PRDX5, RFK, SIRT3, SPHK2, SZT2
